Organism: Macaca mulatta
Source: Gene Ontology annotations
Aspect: biological process
Evidence codes: IBA biological aspect of ancestor; IEA electronic annotation

Genes annotated directly (1):
- VWCE (von Willebrand factor C and EGF domains): involved in, IBA; IEA

Genes annotated directly: involved in, IEA (36):
TGFB1 NFKB1 IFNB1 IRF5 IFI6 FMR1 ZC3H12A TRIM6 CHUK MAPK11 TLR7 CCL19 TLR3 MMP12 DDX3X RIOK3 IL12A TOMM70 ARF1 IRF3 ADAR ATF2 SMAD3 GSDME POU2AF1
RRP1B HSP90AA1 IKBKE POU2F2 HIF1A IL21 MAPK14 CXCL10 LGALS8 CCL5 OAS1

GO term: cellular response to virus
Any process that results in a change in state or activity of a cell (in terms of movement, secretion, enzyme production, gene expression, etc.) as a result of a stimulus from a virus.
Identifier: GO:0098586
Parent terms: is a response to virus
